Organism: Saccharomyces cerevisiae S288C
Source: Saccharomyces Genome Database phenotype annotations

Genes whose perturbation gives this phenotype (1):
- ERG28 (Erg28p): reduction of function, classical genetics, 4α-methylfecosterol, a 3-hydroxysterol and ergosterol precursor accumulates in the mutant PMID:29319811

Phenotype: chemical compound accumulation: increased (4alpha-Methylfecosterol)
Parent terms: is a chemical compound accumulation: increased
